GO term: mitochondrial tRNA 3'-end processing
Species: Nakaseomyces glabratus CBS 138
Database: Gene Ontology annotations
Description: The process in which the 3' end of a pre-tRNA molecule is converted to that of a mature tRNA in the mitochondrion.
Identifier: GO:1990180
Synonyms: tRNA 3' processing in mitochondria; tRNA 3' processing in mitochondrion; tRNA 3'-end processing in mitochondria
Parent terms: is a mitochondrial RNA 3'-end processing; is a tRNA 3'-end processing; is a mitochondrial tRNA processing
Aspect: biological process
Evidence codes: IEA electronic annotation

Genes annotated directly (1):
- CCA1 (tRNA adenylyltransferase): acts upstream of or within, IEA
